# positive regulation of collateral sprouting

Organism: Rattus norvegicus
Source: Gene Ontology annotations
Aspect: biological process
Evidence codes: IEA electronic annotation; IMP mutant phenotype; ISO sequence orthology

Any process that activates or increases the frequency, rate or extent of collateral sprouting.

Genes annotated directly (5):
- Bcl11a (BCL11 transcription factor A): involved in, ISO
- Bdnf (brain-derived neurotrophic factor): acts upstream of or within, ISO | involved in, ISO
- Dcx (doublecortin): involved in, IMP PMID:19726658
- Efna5 (ephrin A5): involved in, ISO
- Sema4d (semaphorin 4D): involved in, IEA; ISO

Genes annotated directly: acts upstream of or within, ISO (5):
- Rnd2 (Rho family GTPase 2)
- Lpar3 (lysophosphatidic acid receptor 3)
- Crabp2 (cellular retinoic acid binding protein 2)
- Ngf (nerve growth factor)
- Ist1 (IST1 factor associated with ESCRT-III)

Further genes annotated to more specific terms (4):
Lrp1 Rtn4 Wnt3 Wnt3a

Identifier: GO:0048672
Synonyms: up regulation of collateral sprouting; up-regulation of collateral sprouting; upregulation of collateral sprouting
Parent terms: is a positive regulation of cell growth; is a positive regulation of developmental growth; is a regulation of collateral sprouting; is a positive regulation of axonogenesis
Regulates: positively regulates collateral sprouting
Child terms with annotated genes: positive regulation of collateral sprouting of injured axon (2); positive regulation of collateral sprouting in absence of injury (2)
